Organism: Homo sapiens
Source: GenCC gene-disease validity submissions

Genes (1):
- TPI1: strong (autosomal recessive, Labcorp Genetics (formerly Invitae)) PMID:7485100 PMID:8807088; supportive (autosomal recessive, Orphanet); strong (autosomal recessive, PanelApp Australia)

Disease: triosephosphate isomerase deficiency
Identifier: MONDO:0014221
